positive regulation of type 2 immune response
Macaca mulatta, Gene Ontology annotations

Any process that activates or increases the frequency, rate, or extent of a type 2 immune response.

Identifier: GO:0002830
Synonyms: up regulation of type 2 immune response; up-regulation of type 2 immune response; upregulation of type 2 immune response
Parent terms: is a regulation of type 2 immune response; is a positive regulation of immune response
Regulates: positively regulates type 2 immune response
Child terms with annotated genes: positive regulation of T-helper 2 cell differentiation (4); positive regulation of T-helper 2 cell cytokine production (6)
Aspect: biological process
Evidence codes: IBA biological aspect of ancestor; IEA electronic annotation; ISS sequence or structural similarity

Genes annotated directly (3):
- NLRP3 (NLR family pyrin domain containing 3): involved in, ISS
- CD74 (CD74 molecule): involved in, IBA; IEA
- NOD2 (nucleotide binding oligomerization domain containing 2): involved in, IEA

Further genes annotated to more specific terms (7):
CD81, DENND1B, RARA, PRKCZ, IL4, IL18, RSAD2
